# Obesity due to CEP19 deficiency

Organism: Homo sapiens
Source: Orphanet rare diseases and associated genes

A rare, genetic form of obesity characterized by morbid obesity, hypertension, type 2 diabetes mellitus and dyslipidemia leading to early coronary disease, myocardial infarction and congestive heart failure. Intellectual disability and decreased sperm counts or azoospermia have also been reported.

Associated genes (1):
- CEP19 (centrosomal protein 19): disease-causing germline mutation(s) (loss of function), PMID:24268657

Identifier: ORPHA:397615
Parent terms: is a Genetic non-syndromic obesity
